Organism: Caenorhabditis elegans
Source: WormBase development annotations

Genes expressed at this stage: WBPaper00040986 (57):
alr-1 ama-1 attf-4 C25D7.10 C50F7.5 cdc-5L ceh-16 ceh-21 ceh-41 ceh-43 ceh-6 cep-1 cnd-1 dhhc-10 die-1 dsl-1 egl-27 egl-5 elt-1 elt-6 eor-1 F21D5.9 fkh-4 gadr-1 ges-1
glp-1 lin-26 lin-32 lin-39 lsy-27 mab-5 madf-10 mnm-2 moe-3 myrf-2 nfyb-1 nhr-171 nhr-23 nhr-25 nhr-49 nhr-68 nhr-69 pal-1 pgp-3 pha-4 R144.3 rad-54.L2 rbm-26 saeg-2 sdz-28
sup-37 swsn-7 tbx-8 tps-2 ttx-3 unc-130 zip-8

Life stage: 351 min post first-cleavage Ce
The time period encompassing the 351st minute post first cleavage at 20 Centigrade with respect to Sulston's lineage tree.
Identifier: WBls:0000462
Parent terms: is a occurrent; is a C. elegans life stage occurring during bean embryo; part of bean embryo Ce
